# abnormal convergent extension

Organism: Xenopus laevis
Source: Xenbase phenotype annotations

Abnormal convergent extension.

Genes whose perturbation gives this phenotype (11):
- wbp11.L (WW domain binding protein 11 L homeolog): morpholino injection PMID:25209246
- pcdh8.L (protocadherin 8 L homeolog): mRNA injection PMID:22328523
- pqbp1.L (polyglutamine binding protein 1 L homeolog): morpholino injection PMID:25209246
- zic3.L (Zic family member 3 L homeolog): morpholino injection PMID:22285814
- otx2.L (orthodenticle homeobox 2 L homeolog): mRNA injection PMID:16169711
- pqbp1.S (polyglutamine binding protein 1 S homeolog): morpholino injection PMID:25209246
- zic3.S (Zic family member 3 S homeolog): morpholino injection PMID:22285814
- gpr4l.L (G protein-coupled receptor 4 like gene 1 L homeolog): mRNA injection PMID:15930112
- pcdh8.S (protocadherin 8 S homeolog): mRNA injection PMID:22328523
- wbp11.S (WW domain binding protein 11 S homeolog): morpholino injection PMID:25209246
- otx2.S (orthodenticle homeobox 2 S homeolog): mRNA injection PMID:16169711

Identifier: XPO:0131741
